# abetalipoproteinemia

Organism: Homo sapiens
Source: DISEASES (Jensen lab), knowledge channel; confidence from 1 to 5

A hypolipoproteinemia that is characterized by an inability to fully absorb dietary fats, cholesterol and fat-soluble vitamins, has material basis in an autosomal recessive disorder of lipid metabolism that has material basis in mutation in the microsomal triglyceride transfer protein that catalyzes the transport of lipids and is required in the secretion of BETA-LIPOPROTEINS.

Genes annotated directly: confidence 5, MedlinePlus (4):
MTTP, PCSK9, ANGPTL3, APOB

Identifier: DOID:1386
Synonyms: ABETALIPOPROTEINAEMIA; ABL; Bassen Kornzweig disease; Bassen Kornzweig Syndrome; betalipoprotein deficiency disease; betalipoprotein deficiency diseases
Parent terms: is a autosomal recessive disease; is a hypolipoproteinemia; is a hypobetalipoproteinemia; is a acanthocytosis
